Phenotype: 3-Methylglutaric aciduria
Organism: Homo sapiens
Source: Human Phenotype Ontology gene annotations
An abnormally increased level of 3-hydroxy-3-methylglutaric acid in the urine.
Identifier: HP:0003344
Synonyms: 3-methylglutaricaciduria
Parent terms: is a Abnormal urine carboxylic acid level

Genes with this phenotype in their diseases (7):
- DNAJC19 (DnaJ heat shock protein family (Hsp40) member C19): 3-methylglutaconic aciduria type 5 (OMIM:610198, 18/18)
- HMGCL (3-hydroxy-3-methylglutaryl-CoA lyase): 3-hydroxy-3-methylglutaric aciduria (ORPHA:20, very frequent); 3-hydroxy-3-methylglutaric aciduria (OMIM:246450)
- HTRA2 (HtrA serine peptidase 2): 3-methylglutaconic aciduria type 8 (OMIM:617248, 5/5)
- OPA3 (outer mitochondrial membrane lipid metabolism regulator OPA3): 3-methylglutaconic aciduria type 3 (OMIM:258501, 10/10)
- SERAC1 (serine active site containing 1): MEGDEL syndrome (ORPHA:352328, frequent)
- TAFAZZIN (tafazzin, phospholipid-lysophospholipid transacylase): Barth syndrome (ORPHA:111, frequent)
- TIMM50 (translocase of inner mitochondrial membrane 50): 3-methylglutaconic aciduria type 9 (OMIM:617698, 1/1)
